Organism: Escherichia coli K-12
Source: Gene Ontology annotations
Aspect: biological process
Evidence codes: EXP inferred from experiment; IBA biological aspect of ancestor; IDA direct assay; IEA electronic annotation; IEP expression pattern; IGI genetic interaction; IMP mutant phenotype; IPI physical interaction

Genes annotated directly (60):
- acrA (multidrug efflux pump membrane fusion lipoprotein AcrA): acts upstream of or within, IGI with EcoCyc:EG11704 PMID:7651136; IMP PMID:8407802 | involved in, IBA
- acrB (multidrug efflux pump RND permease AcrB): involved in, IGI with EcoCyc:EG11703 PMID:7651136
- acrD (multidrug efflux pump RND permease AcrD): involved in, IMP PMID:10692383; IMP PMID:12937021
- acrE (multidrug efflux pump membrane fusion lipoprotein AcrE): involved in, IBA
- alaA (glutamate--pyruvate aminotransferase AlaA): acts upstream of or within, IMP PMID:20128927
- ampE (protein AmpE): involved in, IBA
- arnA (fused UDP-4-amino-4-deoxy-L-arabinose formyltransferase/UDP-glucuronate dehydrogenase): acts upstream of or within, IMP PMID:11706007
- arnC (undecaprenyl-phosphate 4-deoxy-4-formamido-L-arabinose transferase): involved in, IEA
- arnD (putative 4-deoxy-4-formamido-L-arabinose-phosphoundecaprenol deformylase ArnD): acts upstream of or within, IMP PMID:17928292
- aroK (shikimate kinase 1): acts upstream of or within, IMP PMID:25294881
- bacA (undecaprenyl pyrophosphate phosphatase): acts upstream of or within, IDA PMID:24855653; IDA PMID:8389741 | involved in, IEA
- bamE (outer membrane protein assembly factor BamE): acts upstream of or within, IMP PMID:17404237
- blr (beta-lactam resistance protein): acts upstream of or within, IMP PMID:10931331
- efeO (Fe(2(+)) transport system protein EfeO): acts upstream of or within, IMP PMID:20128927
- emrA (multidrug efflux pump membrane fusion protein EmrA): acts upstream of or within, IMP PMID:1409590; IEP PMID:7730261 | involved in, IEA
- emrK (tripartite efflux pump membrane fusion protein EmrK): acts upstream of or within, IEP PMID:12501312; IMP PMID:20128927 | involved in, IEA
- emrY (tripartite efflux pump membrane subunit EmrY): acts upstream of or within, IMP PMID:20128927
- entS (enterobactin exporter EntS): acts upstream of or within, IMP PMID:20128927 | involved in, IBA
- fsr (fosmidomycin efflux pump): acts upstream of or within, IMP PMID:8917080
- ftsE (cell division protein FtsE): acts upstream of or within, IMP PMID:4583216
- kilR (inhibitor of FtsZ): acts upstream of or within, IEP PMID:21266997; IMP PMID:21266997
- ldtD (L,D-transpeptidase LdtD): acts upstream of or within, IDA PMID:27767957; IPI with meropenem, imipenem PMID:27767957
- macB (ABC-type tripartite efflux pump ATP binding/membrane subunit): acts upstream of or within, IDA PMID:18955484
- mdfA (multidrug efflux pump MdfA/Na(+):H(+) antiporter/K(+):H(+) antiporter): involved in, IMP PMID:8655497; IMP PMID:9079913
- mdtE (multidrug efflux pump membrane fusion protein MdtE): acts upstream of or within, IMP PMID:11566977; IMP PMID:12937021 | involved in, IBA
- mdtF (multidrug efflux pump RND permease MdtF): acts upstream of or within, IMP PMID:11566977; IMP PMID:12937021
- mdtH (multidrug efflux pump MdtH): acts upstream of or within, IMP PMID:11566977
- mdtK (multidrug efflux pump MdtK): involved in, IMP PMID:11566977; IMP PMID:9661020; IBA
- mdtM (multidrug efflux pump/bile salt:H(+) antiporter/Na(+):H(+) antiporter/K(+):H(+) antiporter): involved in, IMP PMID:11566977; IMP PMID:22426385
- mdtN (putative multidrug efflux pump membrane fusion protein): acts upstream of or within, IMP PMID:19429622
- mdtP (putative multidrug efflux pump outer membrane channel): acts upstream of or within, IMP PMID:11257026
- mlaB (intermembrane phospholipid transport system protein MlaB): acts upstream of or within, IMP PMID:20128927
- mprA (DNA-binding transcriptional regulator MprA): acts upstream of or within, IMP PMID:7730261
- mrcA (peptidoglycan glycosyltransferase/peptidoglycan DD-transpeptidase MrcA): acts upstream of or within, IGI with mrcB PMID:345275; IDA PMID:7006606
- mrdA (peptidoglycan DD-transpeptidase MrdA): acts upstream of or within, IMP PMID:1103132
- nimT (2-nitroimidazole exporter): acts upstream of or within, IMP PMID:25790494 | involved in, IBA
- PBP1Balpha: involved in, IMP PMID:345275; IEA
- prc (tail-specific protease): acts upstream of or within, IMP PMID:1447154
- priA (primosomal protein N'): acts upstream of or within, IMP PMID:8631700
- pyrR (DNA-binding transcriptional activator PyrR): acts upstream of or within, EXP PMID:23651997
- rcsB (DNA-binding transcriptional activator RcsB): involved in, IMP PMID:18192383
- relE (mRNA interferase toxin RelE): acts upstream of or within, IMP PMID:19707553
- rfbC (dTDP-4-dehydrorhamnose 3,5-epimerase): acts upstream of or within, IMP PMID:20128927
- rfbX (polyisoprenol-linked O16-antigen repeat unit flippase): acts upstream of or within, IMP PMID:20128927
- rpmG (50S ribosomal subunit protein L33): acts upstream of or within, IMP PMID:26704888
- rpsQ (30S ribosomal subunit protein S17): acts upstream of or within, IMP PMID:765484
- sbmA: acts upstream of or within, IMP PMID:8183941
- sseA (3-mercaptopyruvate sulfurtransferase): acts upstream of or within, IMP PMID:22096201
- tolC (outer membrane channel TolC): acts upstream of or within, IMP PMID:8824631
- yadC (fimbrial tip-adhesin YadC): acts upstream of or within, IMP PMID:20128927
- yafQ (ribosome-dependent mRNA interferase toxin YafQ): acts upstream of or within, IMP PMID:19307375
- ybcM (putative DNA-binding transcriptional regulator): acts upstream of or within, IMP PMID:20128927
- ybhG (HlyD_D23 family protein YbhG): acts upstream of or within, IDA PMID:27112147 | involved in, IBA
- ybjG (undecaprenyl pyrophosphate phosphatase): acts upstream of or within, IMP PMID:10498733
- ycjU (beta-phosphoglucomutase): acts upstream of or within, IMP PMID:20128927
- yibA (putative lyase containing HEAT-repeat): acts upstream of or within, IMP PMID:20128927
- ykfM (uncharacterized protein YkfM): acts upstream of or within, IMP PMID:20128927
- ymdB (2'-O-acetyl-ADP-ribose deacetylase, regulator of RNase III activity): acts upstream of or within, IMP PMID:28034758
- yojI (ABC transporter family protein/microcin J25 efflux protein): acts upstream of or within, IMP PMID:15866933
- yqaE (Pmp3 family protein YqaE): acts upstream of or within, IMP PMID:23564175

Further genes annotated to more specific terms (11):
- tolA (Tol-Pal system protein TolA)
- marR (DNA-binding transcriptional repressor MarR)
- tolB (Tol-Pal system periplasmic protein TolB)
- mltC (membrane-bound lytic murein transglycosylase C)
- pth (peptidyl-tRNA hydrolase)
- amiA (N-acetylmuramoyl-L-alanine amidase A)
- yqgE (DUF179 domain-containing protein YqgE)
- dsbA (thiol:disulfide oxidoreductase DsbA)
- phoU (negative regulator of the pho regulon)
- ftsK (cell division DNA translocase FtsK)
- metG (methionine--tRNA ligase)

GO term: response to antibiotic
Any process that results in a change in state or activity of a cell or an organism (in terms of movement, secretion, enzyme production, gene expression, etc.) as a result of an antibiotic stimulus. An antibiotic is a chemical substance produced by a microorganism which has the capacity to inhibit the growth of or to kill other microorganisms.
Identifier: GO:0046677
Parent terms: is a response to chemical
Child terms with annotated genes: response to bacteriocin (2); cellular response to antibiotic (11)
